Organism: Homo sapiens
Source: CellMarker 2.0
Tissue: Blood
Condition: Chronic lymphocytic leukemia

Marker genes (4):
- CCR7 (C-C motif chemokine receptor 7): experiment (PMID 30906665)
- CD45RO: experiment (PMID 30906665)
- CD27 (CD27 molecule): experiment (PMID 30906665)
- CD45RA: experiment (PMID 30906665)

Cell type: Naive T(Th0) cell, Blood, Chronic lymphocytic leukemia
Cell Ontology: CL:0000898
Papers: Multiparametric analysis of CD8 + T cell compartment phenotype in chronic lymphocytic leukemia reveals a signature associated with progression toward therapy. Oncoimmunology 2019 (PMID 30906665)
